lethality, incomplete penetrance
Mus musculus, Mouse Genome Informatics, Mammalian Phenotype annotations of single-gene genotypes

the appearance of lower than Mendelian ratios of offspring of a given genotype due to death of some, but not all of the organisms

Identifier: MP:0010831
Synonyms: partial lethal; partial lethality; reduced viability
Parent terms: is a abnormal survival
Child terms with annotated genes: decreased survivor rate (240)

Genes whose perturbation gives this phenotype (55):
- Hand1 (heart and neural crest derivatives expressed 1): Hand1<tm1Jcc>/Hand1<tm2.1Jcc> PMID:23911935
- htd: htd/htd
- Qdpr (quinoid dihydropteridine reductase): Qdpr<tm1Lex>/Qdpr<tm1Lex> PMID:25240194
- Rock1 (Rho-associated coiled-coil containing protein kinase 1): Rock1<tm1Lex>/Rock1<tm1Lex> PMID:19456252
- Adam17 (a disintegrin and metallopeptidase domain 17): Adam17<tm1a(EUCOMM)Wtsi>/Adam17<+> PMID:24652767
- Slc6a5 (solute carrier family 6 (neurotransmitter transporter, glycine), member 5): Slc6a5<trsl>/Slc6a5<trsl>
- Sod1 (superoxide dismutase 1, soluble): Sod1<m1H>/Sod1<m1H> PMID:25468678
- Grhl2 (grainyhead like transcription factor 2): Grhl2<m1Nisw>/Grhl2<m1Nisw> PMID:21377456
- Arid3a (AT-rich interaction domain 3A): Arid3a<tm1Pwt>/Arid3a<tm1Pwt> PMID:21199920
- Shank3 (SH3 and multiple ankyrin repeat domains 3): Shank3<tm1.2Bux>/Shank3<tm1.2Bux> PMID:24652766
- Jag1 (jagged 1): Jag1<Ndr>/Jag1<Ndr> PMID:29162437
- Sgta (small glutamine-rich tetratricopeptide repeat (TPR)-containing, alpha): Sgta<tm1.1Drmcr>/Sgta<tm1.1Drmcr> PMID:27358191
- Slc6a3 (solute carrier family 6 (neurotransmitter transporter, dopamine), member 3): Slc6a3<tm1Rbl>/Slc6a3<tm1Rbl> PMID:24332984
- Zc3hc1 (zinc finger, C3HC type 1): Zc3hc1<tm1.2Jduy>/Zc3hc1<tm1.2Jduy> PMID:22696294
- Kat14 (lysine acetyltransferase 14): Kat14<tm1a(KOMP)Wtsi>/Kat14<tm1a(KOMP)Wtsi> PMID:24652767
- Rab7 (RAB7, member RAS oncogene family): Rab7<tm1.2Ale>/Rab7<+> PMID:23615463
- Crim1 (cysteine rich transmembrane BMP regulator 1): Crim1<tm1.1Dpen>/Crim1<tm1.1Dpen> PMID:22511315
- Atm (ataxia telangiectasia mutated): Atm<tm1Awb>/Atm<tm1Awb> PMID:24709420; Atm<tm1.1Mmpl>/Atm<tm1.1Mmpl> PMID:26310626
- Pde4dip (phosphodiesterase 4D interacting protein (myomegalin)): Pde4dip<tm1Mhda>/Pde4dip<tm1Mhda> PMID:25308000
- Gcm2 (glial cells missing homolog 2): Gcm2<tm1.2Malx>/Gcm2<tm1.2Malx> PMID:24736975
- Mvd007: Mvd007/Mvd007<+> PMID:21553221
- Mns1 (meiosis-specific nuclear structural protein 1): Mns1<tm1Jw>/Mns1<tm1Jw> PMID:22396656
- Rock2 (Rho-associated coiled-coil containing protein kinase 2): Rock2<Gt(OST440776)Lex>/Rock2<Gt(OST440776)Lex> PMID:19456252
- H3f3b (H3.3 histone B): H3f3b<tm1.1Psk>/H3f3b<tm1.1Psk> PMID:23570311; H3f3b<tm1.1Psk>/H3f3b<+> PMID:23570311
- Padi4 (peptidyl arginine deiminase, type IV): Padi4<tm1.1Ywan>/Padi4<+> PMID:20733033; Padi4<tm1.1Ywan>/Padi4<tm1.1Ywan> PMID:20733033
- Npc1 (NPC intracellular cholesterol transporter 1): Npc1<nmf164>/Npc1<nmf164> PMID:22048958; Npc1<m1N>/Npc1<m1N> PMID:22048958
- plt005: plt005/plt005 PMID:21553221
- Cftr (CF transmembrane conductance regulator): Cftr<tm1Hgu>/Cftr<tm1Hgu> PMID:16571105
- Plvap (plasmalemma vesicle associated protein): Plvap<tm1.2Rvst>/Plvap<tm1.2Rvst> PMID:23237953
- Kit (Kit proto-oncogene receptor tyrosine kinase): Kit<tm5.1Bsm>/Kit<+> PMID:22652566
- Bmyc (brain expressed myelocytomatosis oncogene): Bmyc<tm1Mpo>/Bmyc<tm1Mpo> PMID:22869780
- Gpi1 (glucose-6-phosphate isomerase 1): Gpi1<b-m1Neu>/Gpi1<b-m1Neu> PMID:8417789; Gpi1<b-m2Neu>/Gpi1<b-m2Neu> PMID:8417789
- Gnao1 (guanine nucleotide binding protein, alpha O): Gnao1<tm2.1Rneu>/Gnao1<tm2.1Rneu> PMID:24700286
- Derl2 (Der1-like domain family, member 2): Derl2<tm1.2Hpl>/Derl2<tm1.2Hpl> PMID:21220515
- Tent5a (terminal nucleotidyltransferase 5A): Tent5a<m1Mhda>/Tent5a<m1Mhda> PMID:26803617
- Nags (N-acetylglutamate synthase): Nags<tm1(KOMP)Vlcg>/Nags<tm1(KOMP)Vlcg> PMID:22503289
- Lman1 (lectin, mannose-binding, 1): Lman1<Gt(XST010)Byg>/Lman1<Gt(XST010)Byg> PMID:29735583
- Pip5k1a (phosphatidylinositol-4-phosphate 5-kinase, type 1 alpha): Pip5k1a<tm1.1Tba>/Pip5k1a<tm1.1Tba> PMID:22321832
- Tbc1d4 (TBC1 domain family, member 4): Tbc1d4<tm1Lex>/Tbc1d4<tm1Lex> PMID:23011063
- Ppp5c (protein phosphatase 5, catalytic subunit): Ppp5c<tm1.2Rhon>/Ppp5c<tm1.2Rhon> PMID:21921034
- Mboat7 (membrane bound O-acyltransferase domain containing 7): Mboat7<tm1a(KOMP)Wtsi>/Mboat7<tm1a(KOMP)Wtsi> PMID:23472195
- Nsun2 (NOL1/NOP2/Sun domain family member 2): Nsun2<tm1a(EUCOMM)Wtsi>/Nsun2<tm1a(EUCOMM)Wtsi> PMID:24652767
- Ift80 (intraflagellar transport 80): Ift80<Gt(AN0245)Wtsi>/Ift80<Gt(AN0245)Wtsi> PMID:21227999
- Dnd1 (DND microRNA-mediated repression inhibitor 1): Dnd1<tm1Na>/Dnd1<+> PMID:23773267; Dnd1<tm1Na>/Dnd1<Ter> PMID:23773267
- Trp53 (transformation related protein 53): Trp53<tm1.1Hwan>/Trp53<tm1.1Hwan> PMID:30042151
- Lrrc4b (leucine rich repeat containing 4B): Lrrc4b<tm1Lex>/Lrrc4b<tm1Lex> PMID:31166939
- Prmt3 (protein arginine N-methyltransferase 3): Prmt3<tm1a(EUCOMM)Wtsi>/Prmt3<tm1a(EUCOMM)Wtsi> PMID:24652767
- Abcb6 (ATP-binding cassette, sub-family B member 6): Abcb6<tm1Jsch>/Abcb6<tm1Jsch> PMID:22294697
- Akap9 (A kinase anchor protein 9): Akap9<tm1a(KOMP)Wtsi>/Akap9<+> PMID:24652767
- Peli1 (pellino 1): Peli1<tm1.1Arte>/Peli1<tm1.1Arte> PMID:22902624
- F2 (coagulation factor II): F2<tm1Jes>/F2<tm1Jes> PMID:9636196
- Apela (apelin receptor early endogenous ligand): Apela<tm1.2Brre>/Apela<tm1.2Brre> PMID:28663440
- Epas1 (endothelial PAS domain protein 1): Epas1<tm1.1Fsl>/Epas1<tm1.1Fsl> PMID:23640890
- sc (screwtail): sc/sc
- Dzip1l (DAZ interacting protein 1-like): Dzip1l<warpy>/Dzip1l<warpy> PMID:28530676

Further genes annotated to more specific terms (233):
Abcc9 Abl1 Ace Ache Ackr3 Aebp1 Agpat2 Alkbh1 Apaf1 Arv1 Asap1 Ash1l Atf5 Avil B3gnt5 Baiap2 bh Bld Bmp2 Brca1 Brca2 Cacna1a Cacna2d2 Camk2a Cap2
Cby1 Ccn3 Chd2 Clcn7 Clic4 Clmp Clptm1l Clta Cnr1 Cntnap1 Coil Col4a3 Col5a2 Col7a1 Colq Cpeb4 Creb1 Creb3 Cyp11a1 Daam1 Dab1 Dact1 Dcun1d1 Ddr2 dm
Dnm3os Drc1 Drg2 Ds Ebp Edn2 Egln3 Ehmt1 Eif3c Elavl2 Elp1 eob epf Esrrg exf F2r Far1 Fbxw8 Fgfr3 fl Flnb Foxb1 Frl Fut8 Gabra2
Gap43 Gapdh Gata1 Gata2 Gba1 Gdf3 Ggnbp2 Gimap5 Git1 Gldc Glg1 Gmnc Gnas Gnptab Grid2 Grn Gt(ROSA)26Sor Hdac2 Herc1 Hes7 Hoxb4 Hoxc13 Hs6st1 Hw hy1
Hyal2 Id2 Idua Ifih1 Igf1 Igf2bp1 Igf2r Inpp5a It Itsn1 Kcmf1 Kcnj8 Kdm3b Kitl Klf3 Krt14 Lfng Lgr4 Lhx3 Lmna Lncpint Lpin1 Lztr1 Magoh Masp1
Mcidas Mcph1 Meg3 Meox2 Mettl23 Mitf Mmut Msh2 Mta2 Myh10 Myl1 Myo10 Ndn Ndrg2 Nfatc3 Nfe2 Nlrp3 Nono Nos1 Nos2 Nos3 Npr2 Nr3c1 Ntan1 Ntf3
Orai1 Pclo Pdlim5 pdw Percc1 Pex1 Pgam5 Pgap1 Plaa Plagl1 ple Pmp22 pnc Ppargc1b Ppm1l Prox1 Prss8 Pt Ptger4 Ptgs2 Ptk2 Ptpn11 Rai1 Ranbp9 Rarg
Rbm47 Reln Rem2 Rhobtb3 Rigi Rsph9 Rtl1 Ryr2 Sav1 sb Scn4a Selenop Sema3a Serpina10 Sirt1 Slc33a1 Slc4a1 Slco3a1 Slitrk1 Smarca4 Smpd3 Snx10 Sp6 Spns2 sps
Srebf1 Srrm4 st Stxbp5 Supv3l1 Syne1 Szt2 Tal Tal1 Tba tk Tks Tlx2 Tmco1 Tnfaip8l2 Tnnt2 Tomm5 Traf6 Trim21 Tsix Tyr Uox ur vc Vegfa
wd Wdr11 Wwox Zc4h2 Zcchc8 Zfp36l3 Zfp42 Zmpste24
